Organism: Homo sapiens
Source: miEAA, NPInter mature

microRNAs (17):
- hsa-miR-105-3p
- hsa-miR-2115-3p
- hsa-miR-3074-3p
- hsa-miR-3154
- hsa-miR-361-3p
- hsa-miR-377-3p
- hsa-miR-378a-5p
- hsa-miR-378b
- hsa-miR-378c
- hsa-miR-378d
- hsa-miR-378e
- hsa-miR-378f
- hsa-miR-378h
- hsa-miR-378i
- hsa-miR-421
- hsa-miR-422a
- hsa-miR-574-3p

microRNA set: FAM161A
